Organism: Homo sapiens
Source: miEAA, miRPathDB Reactome mature

microRNAs (11):
- hsa-miR-324-5p
- hsa-miR-100-5p
- hsa-miR-346
- hsa-miR-651-3p
- hsa-miR-615-3p
- hsa-miR-331-3p
- hsa-miR-186-5p
- hsa-miR-488-3p
- hsa-miR-92a-3p
- hsa-miR-653-5p
- hsa-miR-493-3p

microRNA set: Degradation of GLI2 by the proteasome
